Organism: Homo sapiens
Source: xCell

Signature 1 from BLUEPRINT (9):
GPR171, CASP8, GZMK, CD27, CRTAM, NCK1, CDC50B, PARP11, TNFSF8

Signature 2 from BLUEPRINT (40):
ABCD2, ADAT1, ADCYAP1R1, ALK, CASP8, CD27, CD28, CD48, CD8A, CD8B, CD96, CDC50B, CHST5, CRTAM, CXCR3, DUSP11, ESR2, GIMAP4, GIMAP6, GPR171, GZMK, HAO2, HELZ, LAG3, LEPROTL1,
MMP11, NCK1, PARP11, PCDHA10, SEC24A, SH2D1A, SIT1, SLC6A7, SMAP1, SYN2, TNFSF8, TPP2, VPS33A, ZC3H13, ZMYND11

Signature 3 from BLUEPRINT (16):
- ADCYAP1R1 (ADCYAP receptor type I)
- CASP8 (caspase 8)
- CD27 (CD27 molecule)
- CD8B (CD8 subunit beta)
- CD96 (CD96 molecule)
- CDC50B (cell division cycle 50 P4-ATPase accessory subunit B)
- CRTAM (cytotoxic and regulatory T cell molecule)
- ESR2 (estrogen receptor 2)
- GPR171 (G protein-coupled receptor 171)
- GZMK (granzyme K)
- NCK1 (NCK adaptor protein 1)
- PARP11 (poly(ADP-ribose) polymerase family member 11)
- SH2D1A (SH2 domain containing 1A)
- SIT1 (signaling threshold regulating transmembrane adaptor 1)
- TNFSF8 (TNF superfamily member 8)
- ZMYND11 (zinc finger MYND-type containing 11)

Signature 1 from HPCA (23):
RGS1, CD8B, HAUS3, TPP2, LAG3, CGRRF1, PPWD1, DNAJB1, GZMK, ADAT1, CD8A, PARP11, NAA16, CASP8, CDC14A, DYNLT1, CDC50B, CRTAM, CD27, RASA2, USP36, DCTN6, SH2D1A

Signature 2 from HPCA (10):
- CDC50B (cell division cycle 50 P4-ATPase accessory subunit B)
- GZMK (granzyme K)
- GPR171 (G protein-coupled receptor 171)
- CTSW (cathepsin W)
- CRTAM (cytotoxic and regulatory T cell molecule)
- CD8B (CD8 subunit beta)
- SH2D1A (SH2 domain containing 1A)
- IL2RB (interleukin 2 receptor subunit beta)
- USP36 (ubiquitin specific peptidase 36)
- CD8A (CD8 subunit alpha)

Signature 3 from HPCA (53):
PTPN4 KRT1 DNAJB1 TPP2 KIF2A GZMK ATF7IP DYNLT1 DUSP11 TNKS2 GPR171 CGRRF1 GZMA BMPR1A CFAP410 RPS6KB1 INPP4A KLRD1 MED6 ISCA1 LRIG2 RASA2 CASP8 CYP20A1 ATXN7
IL2RB CDC50B NAA16 SFXN1 GZMH ADAT1 USP36 ZBTB1 ZAP70 SH2D1A TNRC6B HAUS3 PPWD1 CD3E RGS1 CD8A KLRG1 CD27 CD8B TRADD CDC14A PARP11 DCTN6 CRTAM CTSW
CD96 LAG3 CD28

Signature 1 from NOVERSHTERN (30):
- ABCD2 (ATP binding cassette subfamily D member 2)
- AKAP3 (A-kinase anchoring protein 3)
- CD3E (CD3 epsilon subunit of T-cell receptor complex)
- CD7 (CD7 molecule)
- CD8A (CD8 subunit alpha)
- CD8B (CD8 subunit beta)
- CFAP298 (cilia and flagella associated protein 298)
- CRTAM (cytotoxic and regulatory T cell molecule)
- CXCR3 (C-X-C motif chemokine receptor 3)
- ELP3 (elongator acetyltransferase complex subunit 3)
- GIMAP4 (GTPase, IMAP family member 4)
- GIMAP6 (GTPase, IMAP family member 6)
- GNLY (granulysin)
- GPR171 (G protein-coupled receptor 171)
- GZMK (granzyme K)
- H4C6 (H4 clustered histone 6)
- HMGN4 (high mobility group nucleosomal binding domain 4)
- IFT54 (intraflagellar transport 54)
- INTS5 (integrator complex subunit 5)
- KLRG1 (killer cell lectin like receptor G1)
- LAG3 (lymphocyte activating 3)
- PDCD1 (programmed cell death 1)
- PTPRCAP (protein tyrosine phosphatase receptor type C associated protein)
- S100B (S100 calcium binding protein B)
- SGCD (sarcoglycan delta)
- SH2D1A (SH2 domain containing 1A)
- STUB1 (STIP1 homology and U-box containing protein 1)
- TBCC (tubulin folding cofactor C)
- WDR18 (WD repeat domain 18)
- XCL1 (X-C motif chemokine ligand 1)

Signature 2 from NOVERSHTERN (24):
GZMK, ABCD2, CD8B, IFT54, KLRG1, AKAP3, GPR171, ELP3, INTS5, S100B, SH2D1A, PDCD1, STUB1, CXCR3, XCL1, SGCD, H4C6, GNLY, CD3E, CRTAM, LAG3, CD7, CD8A, PTPRCAP

Signature 3 from NOVERSHTERN (10):
H4C6, SGCD, CRTAM, STUB1, CXCR3, GZMK, ELP3, CD8B, PTPRCAP, INTS5

Cell type: CD8+ Tcm
